# WAY-330507

Organism: Homo sapiens
Source: Probes & Drugs

Targets (5):
- TDP1 (tyrosyl-DNA phosphodiesterase 1): biochemical pActivity 4.3
- TP53 (tumor protein p53): biochemical pActivity 4.65
- MAPT (microtubule associated protein tau): biochemical pActivity 5.15
- POLB (DNA polymerase beta): biochemical pActivity 4.7
- FTL (ferritin light chain): biochemical pActivity 5.1
